polyamine transmembrane transport
Gallus gallus, Gene Ontology annotations

The process in which a polyamine macromolecule is transported across a membrane.

Identifier: GO:1902047
Parent terms: is a polyamine transport; is a transmembrane transport
Child terms with annotated genes: spermine transmembrane transport (1); spermidine transmembrane transport (1)
Aspect: biological process
Evidence codes: IBA biological aspect of ancestor; IEA electronic annotation

Genes annotated directly (5):
- SLC45A4 (solute carrier family 45 member 4): involved in, IEA
- ATP13A4 (ATPase 13A4): involved in, IBA; IEA
- SLC18B1 (solute carrier family 18 member B1): involved in, IEA
- ATP13A5 (ATPase 13A5): involved in, IBA
- ATP13A2 (ATPase 13A2): involved in, IBA; IEA

Further genes annotated to more specific terms (1):
- DDO (D-aspartate oxidase)
